ZNF566 (Homo sapiens): relations recorded in curated interaction databases

ZNF566 interacts with CBX3 (BioGRID) [PMID 34079125]; CBX5 (IntAct/BioGRID) [PMID 20562864]; CUL3 (BioGRID) [PMID 35563538]; EXOC8 (IntAct/BioGRID) [PMID 32296183]; KIF2C (IntAct/BioGRID) [PMID 21988832]; KIF9 (IntAct/BioGRID) [PMID 32296183]; MAGOHB (IntAct/BioGRID) [PMID 32296183]; RNF4 (BioGRID) [PMID 29180619]; SMARCAD1 (BioGRID) [PMID 21549307]; SPATA20 (IntAct/BioGRID) [PMID 28514442, 33961781]; SPRED1 (IntAct) [PMID 32814053]; TRIM28 (BioGRID) [PMID 33961781, 35271311]; TRIM55 (IntAct/BioGRID) [PMID 31391242]; TRIM63 (IntAct/BioGRID) [PMID 31391242].